microRNA set: RP11-713P17.3
Species: Homo sapiens
Database: miEAA, NPInter precursor

microRNAs (1):
- hsa-mir-191
